cellular pigment accumulation (GO:0043482)
Homo sapiens, miEAA, GO Annotations indirect mature

microRNAs (41):
- hsa-miR-1537-5p
- hsa-miR-1910-3p
- hsa-miR-1972
- hsa-miR-204-3p
- hsa-miR-214-5p
- hsa-miR-218-5p
- hsa-miR-24-3p
- hsa-miR-2682-5p
- hsa-miR-296-3p
- hsa-miR-30a-5p
- hsa-miR-30b-5p
- hsa-miR-30c-5p
- hsa-miR-30d-5p
- hsa-miR-30e-5p
- hsa-miR-3192-5p
- hsa-miR-335-5p
- hsa-miR-338-3p
- hsa-miR-34b-5p
- hsa-miR-3649
- hsa-miR-383-3p
- hsa-miR-3925-3p
- hsa-miR-4284
- hsa-miR-4314
- hsa-miR-449c-5p
- hsa-miR-4530
- hsa-miR-4646-5p
- hsa-miR-4717-5p
- hsa-miR-4769-3p
- hsa-miR-619-5p
- hsa-miR-646
- hsa-miR-6506-5p
- hsa-miR-6511a-5p
- hsa-miR-6514-3p
- hsa-miR-6808-5p
- hsa-miR-6811-3p
- hsa-miR-6817-5p
- hsa-miR-6847-3p
- hsa-miR-6893-5p
- hsa-miR-766-3p
- hsa-miR-7977
- hsa-miR-940
